# protein localization to plasma membrane

Organism: Mus musculus
Source: miEAA, miRPathDB GO Biological process mature

microRNAs (2):
- mmu-miR-503-5p
- mmu-miR-664-3p
